Organism: Homo sapiens
Source: Enrichr library lncHUB lncRNA Co-Expression
Set type: genes whose expression correlates most with the named gene across public RNA-seq samples
Resource: https://amp.pharm.mssm.edu/lnchub/

Genes (100):
- AEN (apoptosis enhancing nuclease)
- ANHX (anomalous homeobox)
- C5orf22 (chromosome 5 open reading frame 22)
- CAPN3 (calpain 3)
- CDK2 (cyclin dependent kinase 2)
- CEP295NL (CEP295 N-terminal like)
- CHCHD6 (coiled-coil-helix-coiled-coil-helix domain containing 6)
- CPEB1 (cytoplasmic polyadenylation element binding protein 1)
- DAZL (deleted in azoospermia like)
- DCAF4L1 (DDB1 and CUL4 associated factor 4 like 1)
- DCAF4L2 (DDB1 and CUL4 associated factor 4 like 2)
- DDX4 (DEAD-box helicase 4)
- DDX43 (DEAD-box helicase 43)
- DHX33 (DEAH-box helicase 33)
- DMRT1 (doublesex and mab-3 related transcription factor 1)
- DROSHA (drosha ribonuclease III)
- ELAVL2 (ELAV like RNA binding protein 2)
- ERVW-1 (endogenous retrovirus group W member 1, envelope)
- ETV5 (ETS variant transcription factor 5)
- FAM124B (family with sequence similarity 124 member B)
- FAM222B (family with sequence similarity 222 member B)
- FMN1 (formin 1)
- GATAD2A (GATA zinc finger domain containing 2A)
- GDPD4 (glycerophosphodiester phosphodiesterase domain containing 4)
- GIP (gastric inhibitory polypeptide)
- GPHA2 (glycoprotein hormone subunit alpha 2)
- HDGFL1 (HDGF like 1)
- HERC5 (HECT and RLD domain containing E3 ubiquitin protein ligase 5)
- HPS4 (HPS4 biogenesis of lysosomal organelles complex 3 subunit 2)
- HYAL4 (hyaluronidase 4)
- IGSF5 (immunoglobulin superfamily member 5)
- IL12B (interleukin 12B)
- IL12RB2 (interleukin 12 receptor subunit beta 2)
- IQCF1 (IQ motif containing F1)
- IQCF5 (IQ motif containing F5)
- KATNIP (katanin interacting protein)
- KIF17 (kinesin family member 17)
- KRTAP19-1 (keratin associated protein 19-1)
- LUZP4 (leucine zipper protein 4)
- LZTS1 (leucine zipper tumor suppressor 1)
- MITF (melanocyte inducing transcription factor)
- MKRN1 (makorin ring finger protein 1)
- MMP25 (matrix metallopeptidase 25)
- MOK (MOK protein kinase)
- NANOS3 (nanos C2HC-type zinc finger 3)
- NR6A1 (nuclear receptor subfamily 6 group A member 1)
- OR51B5 (olfactory receptor family 51 subfamily B member 5)
- PACSIN2 (protein kinase C and casein kinase substrate in neurons 2)
- PHTF2 (putative homeodomain transcription factor 2)
- PIK3CD (phosphatidylinositol-4,5-bisphosphate 3-kinase catalytic subunit delta)
- PIWIL2 (piwi like RNA-mediated gene silencing 2)
- PKD1L1 (polycystin 1 like 1, transient receptor potential channel interacting)
- PMEL (premelanosome protein)
- POLR3G (RNA polymerase III subunit G)
- PRAME (PRAME nuclear receptor transcriptional regulator)
- PRKG2 (protein kinase cGMP-dependent 2)
- PRR23A (proline rich 23A)
- R3HCC1L (R3H domain and coiled-coil containing 1 like)
- RAB38 (RAB38, member RAS oncogene family)
- RBMXL3 (RBMX like 3)
- RCC2 (regulator of chromosome condensation 2)
- RFWD3 (ring finger and WD repeat domain 3)
- RIOX1 (ribosomal oxygenase 1)
- RNF17 (ring finger protein 17)
- SALL4 (spalt like transcription factor 4)
- SH2D1B (SH2 domain containing 1B)
- SLC2A14 (solute carrier family 2 member 14)
- SLC66A3 (solute carrier family 66 member 3)
- SNCA (synuclein alpha)
- SOX10 (SRY-box transcription factor 10)
- SOX13 (SRY-box transcription factor 13)
- SPATS1 (spermatogenesis associated serine rich 1)
- SPMIP9 (sperm microtubule inner protein 9)
- STK10 (serine/threonine kinase 10)
- TBC1D7 (TBC1 domain family member 7)
- TBPL2 (TATA-box binding protein like 2)
- TCL1A (TCL1 family AKT coactivator A)
- TCL1B (TCL1 family AKT coactivator B)
- TP53TG3 (TP53 target 3)
- TPTE (transmembrane phosphatase with tensin homology)
- TRPV2 (transient receptor potential cation channel subfamily V member 2)
- TSPY1 (testis specific protein Y-linked 1)
- TSPY10 (testis specific protein Y-linked 10)
- TSPY2 (testis specific protein Y-linked 2)
- TSPY3 (testis specific protein Y-linked 3)
- TSPY4 (testis specific protein Y-linked 4)
- TSPY8 (testis specific protein Y-linked 8)
- TSPY9 (testis specific protein Y-linked 9)
- TTLL4 (tubulin tyrosine ligase like 4)
- TUBA8 (tubulin alpha 8)
- USP6 (ubiquitin specific peptidase 6)
- VCY (variable charge Y-linked)
- VCY1B (variable charge Y-linked 1B)
- VRTN (vertebrae development associated)
- WDHD1 (WD repeat and HMG-box DNA binding protein 1)
- WDR46 (WD repeat domain 46)
- WDR62 (WD repeat domain 62)
- ZNF280A (zinc finger protein 280A)
- ZNF280B (zinc finger protein 280B)
- ZNF705D (zinc finger protein 705D)

Gene set: LINC00112
